Transcription factor: TSHZ2 (teashirt zinc finger homeobox 2)
Species: Homo sapiens
Database: ChEA3 tissue library, all tissues
Content: genes co-expressed with the factor in samples of this tissue

Co-expressed genes (300):
CSPG4P12, WTIP, ADAMTSL3, FSIP2, FAM228B, ODF2L, ABCA6, ZNF445, CDKL5, CYP3A5, ZNF713, ZBTB8B, GNG4, NOTCH4, MPV17L, IQCN, WDPCP, FRK, CFAP69, RPAP2, EPB41L4A, ARL10, RP11-307A17.2, KIAA1328, COX7BP1,
ECHDC2, HELB, INTU, MCF2L2, ZBTB20, AGO3, OLA1P3, HOOK3, FTO, DISP2, STAC2, ZNF793, ZNF264, NEDD4, OPRD1, PKD1L2, USHBP1, ELAVL4, KIAA1549, TMEM130, MIPOL1, RP4-614C10.1, TLCD3B, ATP9B, CCDC125,
LPP, CRPPA, TMEM116, BAZ2B, PCSK7, AC156455.2, CFAP221, TCF23, CCDC122, ZNF382, TLCD2, MAST1, ASPA, REV3L, CELF4, IGF1, ASTN2, GRAMD4P3, SRGAP3, PCDHA9, RPS6KA5, TMEM212, HAP1, SPTLC3, TNXB,
XKR4, ADRA2A, SLFN12L, PLEKHA1, ANKRD36, TTC7B, FLRT2, ACOT11, ASB3, ZNF785, YWHAQP5, CTC-281F24.3, KCNE4, RASEF, KLHL29, GRIK2, ZNF506, SLC2A11, SCAND2P, AKAP9, CCDC30, CA5A, FAM241A, CTD-2554C21.2, GABRA3,
CACNA1D, AC008565.1, SLC27A5, BLOC1S6, NSG1, CATSPERG, ZNF891, RP11-2I17.1, ARID1B, ADRA1A, PGM5P2, SACK1F, SHISA9, CPLANE1, MRTFB, TNS1, GNRHR2, SLCO2A1, SFT2D2, C4orf36, TCTN2, KMT2A, HTN1, CSRNP3, TMEM45A,
HCAR1, C2CD3, SLC25A16, ELOCP33, GABPB2, ZNF26, ABCA9, STARD9, RP11-15G8.1, PCDHA4, VSTM4, ZBTB8A, MAB21L3, ZNF8, TTC3, C15orf40, CX3CL1, ZNF471, TCAF2, PDE6A, NOS1, KCNMB1, MTRFR, NTRK3, RNFT2,
TMEM213, GPR137C, GTF2IRD2, SPINK9, REXO1L1P, MYLK3, TMEM182, NOVA1, MBD5, NR4A2, ORC4, OPA3, SULT1B1, RP11-124L9.2, RP11-536C10.3, AL354828.2, OPHN1, NOPCHAP1, AMPH, FOXL2NB, CFAP54, LRMDA, TERF2IP, ZC3H8, NCAM1,
RUFY3, ATXN3, HNRNPA1P54, MYT1L, ZNF774, ZC3H11D, CCDC127, RPL7P54, DGKB, TNS2, ZNF704, ZFHX4, AC004953.1, GSTO2, N4BP2L2, CEP126, MAPT, ANKRD12, RPS6KL1, PTGR2, RILPL1, C2orf81, RNF152, EBF3, MORN3,
IGHVII-23-1, KCNJ5, POU5F2, SLC35E3, KMT2E, ZNF674, CYSLTR1, SEC14L6, ARHGAP28, TMEM266, MKRN9P, AAK1, FGF13, SPATA6L, NR4A1, AP1M1, DCHS1, LLNLF-187D8.1, ABCC9, TMEM106B, C2orf92, ZSCAN30, FAM229B, AIPL1, GABRA2,
MGAT4C, GHR, GPALPP1, ZC3H6, HRH4, ZNF583, SH2D3A, POLR2J3, NEK5, CCL28, SLC47A1, MTND1P15, MORC4, RP5-1000K24.2, ZNF670-ZNF695, CFAP92, FRMPD3, ATP5MC1P7, ICA1L, PCLO, HECTD4, MAP1B, SPIRE2, RP11-47I22.4, ZNF814,
USP8, RP11-9J18.1, CEP112, TUBA1A, AP4S1, TNRC6C, TMEM192, PLA2R1, PEAK1, NCMAP, AOPEP, RBFOX2, STMND1, KPNA5, TRIM73, AS3MT, PHLDB1, GARRE1, SEPTIN7P2, CATSPER2, CLEC4GP1, GFOD2, CHST12, TNRC6B, FAM221A,
SNTG1, GLIPR1L2, ZBTB25, SLC19A3, MYT1, ZNF283, UNC80, DCDC1, CLN5, ACACB, KLHL33, ANKRD36B, XPNPEP3, SLIT3, FRRS1L, NEGR1, SCN3B, TSLIG3C, STMN2, C12orf76, SRD5A1, LSAMP, PPP5D1P, PATJ, ZFP14
